spinal cord development
Mus musculus, Gene Ontology annotations

The process whose specific outcome is the progression of the spinal cord over time, from its formation to the mature structure. The spinal cord primarily conducts sensory and motor nerve impulses between the brain and the peripheral nervous tissues.

Identifier: GO:0021510
Parent terms: is a animal gross anatomical part developmental process; part of central nervous system development
Child terms with annotated genes: spinal cord patterning (21); cell differentiation in spinal cord (64); dorsal spinal cord development (21); ventral spinal cord development (59); spinal cord ventral commissure morphogenesis (3)
Aspect: biological process
Evidence codes: IDA direct assay; IEA electronic annotation; IEP expression pattern; IMP mutant phenotype; ISO sequence orthology

Genes annotated directly (22):
- Akt1 (Akt serine/threonine kinase 1): involved in, ISO
- Dll1 (delta like canonical Notch ligand 1): involved in, IMP PMID:19389377
- Enpp1 (ectonucleotide pyrophosphatase/phosphodiesterase 1): involved in, IMP PMID:21935678; IMP PMID:23717624; IMP PMID:31666661
- Ercc2 (excision repair cross-complementing rodent repair deficiency, complementation group 2): acts upstream of or within, IMP (results in development of spinal cord) PMID:17020410
- Foxb1 (forkhead box B1): involved in, IEP PMID:11170346
- Fuz (fuzzy planar cell polarity protein): acts upstream of or within, IMP (occurs in embryo) PMID:19877275
- Ift80 (intraflagellar transport 80): acts upstream of or within, IMP PMID:32227389
- Lhx1 (LIM homeobox protein 1): involved in, IEP PMID:7909549
- Loxl3 (lysyl oxidase-like 3): involved in, IMP PMID:26307084
- Med12 (mediator complex subunit 12): acts upstream of or within, IMP PMID:20589884
- Mtor (mechanistic target of rapamycin kinase): involved in, ISO
- Nf1 (neurofibromin 1): acts upstream of or within, IMP (results in development of dorsal root ganglion) PMID:16906226
- Nfix (nuclear factor I/X): involved in, IMP PMID:17353270
- Nog (noggin): acts upstream of or within, IMP PMID:16712836
- Phgdh (3-phosphoglycerate dehydrogenase): acts upstream of or within, IMP (results in development of spinal cord) PMID:19114063
- Ptprs (protein tyrosine phosphatase receptor type S): acts upstream of or within, IMP (results in development of spinal cord) PMID:15842738
- Sox11 (SRY (sex determining region Y)-box 11): involved in, IMP PMID:20646169
- Sox12 (SRY (sex determining region Y)-box 12): involved in, IDA PMID:18505825
- Sox4 (SRY (sex determining region Y)-box 4): involved in, IMP PMID:20646169
- Vit (vitrin): involved in, IMP PMID:25331329
- Zic1 (zinc finger protein of the cerebellum 1): involved in, IMP PMID:11944941
- Zpr1 (ZPR1 zinc finger): involved in, IMP PMID:22422766

Genes annotated directly: involved in, IEA (14):
- Actl6a (actin-like 6A)
- Bag3 (BCL2-associated athanogene 3)
- Eed (embryonic ectoderm development)
- Mpst (mercaptopyruvate sulfurtransferase)
- Nefl (neurofilament, light polypeptide)
- Neurog3 (neurogenin 3)
- Npff (neuropeptide FF-amide peptide precursor)
- Pax6 (paired box 6)
- Pkd1 (polycystin 1, transient receptor potential channel interacting)
- Pkd2 (polycystin 2, transient receptor potential cation channel)
- Plxdc1 (plexin domain containing 1)
- Ptbp2 (polypyrimidine tract binding protein 2)
- Slit1 (slit guidance ligand 1)
- Suz12 (SUZ12 polycomb repressive complex 2 subunit)

Further genes annotated to more specific terms (86):
- Abt1 (activator of basal transcription 1)
- Adarb1 (adenosine deaminase, RNA-specific, B1)
- Arhgap36 (Rho GTPase activating protein 36)
- Ascl1 (achaete-scute family bHLH transcription factor 1)
- Cacna1a (calcium channel, voltage-dependent, P/Q type, alpha 1A subunit)
- Chrd (chordin)
- Cln8 (CLN8 transmembrane ER and ERGIC protein)
- Daam2 (dishevelled associated activator of morphogenesis 2)
- Dab1 (disabled 1)
- Dbx1 (developing brain homeobox 1)
- Dcc (DCC netrin 1 receptor)
- Dctn1 (dynactin 1)
- Dicer1 (dicer 1, ribonuclease type III)
- Dll4 (delta like canonical Notch ligand 4)
- Dmrt3 (doublesex and mab-3 related transcription factor 3)
- Draxin (dorsal inhibitory axon guidance protein)
- Drgx (dorsal root ganglia homeobox)
- Dync2h1 (dynein cytoplasmic 2 heavy chain 1)
- Foxn4 (forkhead box N4)
- Foxp1 (forkhead box P1)
- Gata2 (GATA binding protein 2)
- Gbx1 (gastrulation brain homeobox 1)
- Gdf11 (growth differentiation factor 11)
- Gdf7 (growth differentiation factor 7)
- Gdnf (glial cell line derived neurotrophic factor)
- Gdpd5 (glycerophosphodiester phosphodiesterase domain containing 5)
- Gigyf2 (GRB10 interacting GYF protein 2)
- Gli2 (GLI-Kruppel family member GLI2)
- Gli3 (GLI-Kruppel family member GLI3)
- Gsx1 (GS homeobox 1)
- Gsx2 (GS homeobox 2)
- Hoxb8 (homeobox B8)
- Hoxc10 (homeobox C10)
- Hoxd10 (homeobox D10)
- Ift122 (intraflagellar transport 122)
- Ift172 (intraflagellar transport 172)
- Ift88 (intraflagellar transport 88)
- Ighmbp2 (immunoglobulin mu DNA binding protein 2)
- Intu (inturned planar cell polarity protein)
- Isl1 (ISL1 transcription factor, LIM/homeodomain)
- Isl2 (insulin related protein 2 (islet 2))
- Lbx1 (ladybird homeobox 1)
- Lhx3 (LIM homeobox protein 3)
- Lhx4 (LIM homeobox protein 4)
- Lhx5 (LIM homeobox protein 5)
- Lmo4 (LIM domain only 4)
- Lonrf2 (LON peptidase N-terminal domain and ring finger 2)
- Lrp8 (low density lipoprotein receptor-related protein 8, apolipoprotein e receptor)
- Mir17 (microRNA 17)
- Mir18 (microRNA 18)
- Mir19a (microRNA 19a)
- Mir19b-1 (microRNA 19b-1)
- Mir20a (microRNA 20a)
- Mir92-1 (microRNA 92-1)
- Mnx1 (motor neuron and pancreas homeobox 1)
- Nfe2l1 (nuclear factor, erythroid derived 2,-like 1)
- Nkx2-2 (NK2 homeobox 2)
- Notch1 (notch 1)
- Olig2 (oligodendrocyte transcription factor 2)
- Olig3 (oligodendrocyte transcription factor 3)
- Pax3 (paired box 3)
- Pax7 (paired box 7)
- Pbx3 (pre B cell leukemia homeobox 3)
- Phox2a (paired-like homeobox 2a)
- Ptch1 (patched 1)
- Rab23 (RAB23, member RAS oncogene family)
- Reln (reelin)
- Rfx4 (regulatory factor X, 4 (influences HLA class II expression))
- Scyl1 (SCY1-like 1 (S. cerevisiae))
- Scyl3 (SCY1-like 3 (S. cerevisiae))
- Sertm2 (serine rich and transmembrane domain containing 2)
- Shh (sonic hedgehog signaling molecule)
- Smo (smoothened, frizzled class receptor)
- Sox1 (SRY (sex determining region Y)-box 1)
- Sox13 (SRY (sex determining region Y)-box 13)
- Sox6 (SRY (sex determining region Y)-box 6)
- Sufu (SUFU negative regulator of hedgehog signaling)
- Tal1 (T cell acute lymphocytic leukemia 1)
- Tbx20 (T-box 20)
- Tctn1 (tectonic family member 1)
- Uncx (UNC homeobox)
- Vldlr (very low density lipoprotein receptor)
- Vstm5 (V-set and transmembrane domain containing 5)
- Wnt1 (WNT family member 1)
- Wnt3a (WNT family member 3A)
- Zc4h2 (zinc finger, C4H2 domain containing)
